Disease: fibrosarcoma
Species: Xenopus laevis
Database: Alliance of Genome Resources disease annotations
Description: A connective tissue cancer that has material basis in fibrous connective tissue and characterized by the presence of immature proliferating fibroblasts or undifferentiated anaplastic spindle cells in a storiform pattern.
Identifier: DOID:3355
Synonyms: fibrocytic tumor; fibrosarcoma of soft tissue; fibrosarcomas
Parent terms: is a sarcoma; is a connective tissue cancer; is a Fibrous Tissue Neoplasms
Child terms with annotated genes: dermatofibrosarcoma protuberans (4); neurofibrosarcoma (4)
Evidence codes: IEA electronic annotation

Associated genes (4):
- cdc42.L (cell division cycle 42 L homeolog): implicated via orthology, IEA based on CDC42 (Hsa)
- cdc42.S (cell division cycle 42 S homeolog): implicated via orthology, IEA based on CDC42 (Hsa)
- tnfrsf1a.L (TNF receptor superfamily member 1A L homeolog): implicated via orthology, IEA based on TNFRSF1A (Hsa)
- tnfrsf1a.S (TNF receptor superfamily member 1A S homeolog): implicated via orthology, IEA based on TNFRSF1A (Hsa)

Further genes annotated to more specific terms (8):
col1a1.L, col1a1.S, mxi1.L, mxi1.S, pdgfb.L, pdgfb.S, vegfa.L, vegfa.S
